Organism: Sus scrofa
Source: Gene Ontology annotations
Aspect: cellular component
Evidence codes: IBA biological aspect of ancestor; IEA electronic annotation; ISS sequence or structural similarity

Genes annotated directly (4):
- APOB (apolipoprotein B): part of, IEA
- APOC2 (apolipoprotein C2): part of, IBA
- APOC3 (apolipoprotein C3): part of, IBA; IEA
- APOE (apolipoprotein E): part of, IEA; ISS

GO term: intermediate-density lipoprotein particle
A triglyceride-rich lipoprotein particle that typically contains APOB100, APOE and APOCs and has a density of 1.006-1.019 g/ml and a diameter of between 25-30 nm. IDL particles are found in blood and are formed by the delipidation of very-low-density lipoprotein particles (VLDL). IDL particles are removed from blood by the liver, following binding to the APOE receptor, or are converted to low-density lipoprotein (LDL).
Identifier: GO:0034363
Synonyms: IDL complex; IDL particle; intermediate-density lipoprotein complex
Parent terms: is a triglyceride-rich plasma lipoprotein particle
